Gene set: Coated vesicle
Species: Homo sapiens
Database: Enrichr library Jensen COMPARTMENTS
Set type: proteins located in a subcellular compartment
Resource: http://compartments.jensenlab.org/

Genes (222):
ABCB4, AFTPH, AP1B1, AP1G1, AP1G2, AP1M1, AP1M2, AP1S1, AP1S2, AP1S3, AP2A1, AP2A2, AP2B1, AP2M1, AP2S1, AP3B1, AP3B2, APOB, APP, ARCN1, AREG, ARF1, ASTN1, ASTN2, ATP7A,
B2M, BCAP31, CD207, CD59, CD74, CD9, CEMIP, CLINT1, CLTA, CLTB, CLTC, CLTCL1, CLVS1, CLVS2, CNIH1, CNIH2, CNIH3, COL7A1, COPA, COPB1, COPB2, COPE, COPG1, COPG2, COPZ1,
COPZ2, CPNE6, CTLA4, CTSC, CTSZ, DAB2, DBNL, DDHD2, DENND1A, DENND1B, DENND1C, DIPK2A, DNAJC5, DNM2, DVL1, DVL2, ECE1, ECPAS, EDN1, EPN2, EPN3, EPS15, F5, F8, FCGR1A,
FCGR1BP, FCHO2, FOLR1, FURIN, FZD2, FZD4, FZD5, GAD1, GAD2, GGA2, GOLGA2, GOPC, GOSR2, GPR107, GRIA1, HBEGF, HIP1, HIP1R, HLA-A, HLA-B, HLA-C, HLA-DPA1, HLA-DPB1, HLA-DQA2, HLA-DRA,
HLA-DRB1, HLA-DRB5, HLA-E, HLA-F, HLA-G, HSPA8, HSPD1, IDUA, IER3IP1, IGF2R, INPP5F, KDELR1, KLHL12, LDLR, LMAN1, LMAN1L, LMAN2, LMAN2L, LMBRD1, LRP1, MALL, MCFD2, MYO1E, MYO6, NCALD,
NECAP1, NECAP2, NRGN, NUMB, OCRL, PACS1, PACSIN1, PCSK9, PHETA1, PHETA2, PICALM, PIK3C2A, RAB14, RAB27A, RAB27B, RAB35, RAB3A, RAB8A, RASSF9, RGS19, ROR2, SAR1B, SCAP, SCYL1, SCYL2,
SEC13, SEC23A, SEC23B, SEC23IP, SEC24A, SEC24B, SEC24C, SEC24D, SEC31A, SEC31B, SERPINA1, SFTA3, SFTPA1, SFTPA2, SFTPB, SFTPC, SFTPD, SGIP1, SH3BP4, SH3GL2, SLC17A7, SLC18A1, SLC18A2, SLC18A3, SLC2A4,
SLC32A1, SNAP91, SNX3, SNX9, SORT1, SPG21, SREBF1, SREBF2, STEAP2, STON2, STX17, STX5, STX6, SYNRG, SYT1, TEX261, TGFA, TGOLN2, TMED10, TMED2, TMED3, TMED7, TMED9, TNK2, TYRP1,
UNC13D, USO1, VAMP2, VAMP3, VANGL2, VMA12, VMA21, VMA22, VPS16, VPS18, VPS33A, VPS33B, VPS41, VTI1A, VTI1B, VWF, WIPI1, WNT5A, YIF1A, YIF1B, YIPF5, YIPF6
